termination of signal transduction (GO:0023021)
Homo sapiens, miEAA, GO Annotations indirect mature

microRNAs (52):
hsa-miR-1236-3p, hsa-miR-1277-5p, hsa-miR-128-3p, hsa-miR-1289, hsa-miR-129-5p, hsa-miR-1302, hsa-miR-1305, hsa-miR-15a-5p, hsa-miR-15b-5p, hsa-miR-16-5p, hsa-miR-181a-5p, hsa-miR-181b-5p, hsa-miR-181c-5p, hsa-miR-181d-5p, hsa-miR-190a-3p, hsa-miR-191-5p, hsa-miR-195-5p, hsa-miR-216a-3p, hsa-miR-26a-1-3p, hsa-miR-26a-5p, hsa-miR-26b-5p, hsa-miR-302c-5p, hsa-miR-3184-3p, hsa-miR-3198, hsa-miR-3681-3p,
hsa-miR-369-3p, hsa-miR-3691-3p, hsa-miR-374a-5p, hsa-miR-374b-5p, hsa-miR-3924, hsa-miR-410-3p, hsa-miR-4268, hsa-miR-4294, hsa-miR-4298, hsa-miR-4309, hsa-miR-4448, hsa-miR-4648, hsa-miR-4735-5p, hsa-miR-4795-5p, hsa-miR-4796-5p, hsa-miR-484, hsa-miR-486-3p, hsa-miR-5011-5p, hsa-miR-516b-5p, hsa-miR-552-5p, hsa-miR-5692b, hsa-miR-5692c, hsa-miR-615-3p, hsa-miR-654-3p, hsa-miR-6733-3p,
hsa-miR-6772-3p, hsa-miR-6856-3p
